Organism: Homo sapiens
Source: Gene Ontology annotations
Aspect: biological process
Evidence codes: IBA biological aspect of ancestor; IDA direct assay; IEA electronic annotation; IGI genetic interaction; IMP mutant phenotype; ISS sequence or structural similarity; NAS non-traceable author statement; TAS traceable author statement

Genes annotated directly (40):
- ADAM8 (ADAM metallopeptidase domain 8): involved in, ISS
- BCL3 (BCL3 transcription coactivator): involved in, IDA PMID:8196632
- BIRC2 (baculoviral IAP repeat containing 2): involved in, TAS; IEA
- BIRC3 (baculoviral IAP repeat containing 3): involved in, TAS; IEA
- CARD11 (caspase recruitment domain family member 11): involved in, IMP PMID:12154360; IDA PMID:24074955; IMP PMID:28628108
- CHUK (component of inhibitor of nuclear factor kappa B kinase complex): involved in, TAS PMID:18626576; IDA PMID:20434986; IDA PMID:9244310; IDA PMID:9252186; 1 more
- CREBBP (CREB binding lysine acetyltransferase): involved in, IDA PMID:16135789; IEA
- DEFB124 (defensin beta 124): involved in, IDA PMID:24955228
- EP300 (EP300 lysine acetyltransferase): involved in, IDA (part of positive regulation of transcription by RNA polymerase II) PMID:23811396; IEA
- HACD3 (3-hydroxyacyl-CoA dehydratase 3): involved in, TAS PMID:10747961
- IKBKB (inhibitor of nuclear factor kappa B kinase subunit beta): involved in, IMP PMID:15383541; TAS PMID:18626576; IDA PMID:20434986; IMP (occurs in microvascular endothelial cell; causally upstream of regulation of establishment of endothelial barrier) PMID:25816133; 2 more
- IKBKG (inhibitor of nuclear factor kappa B kinase regulatory subunit gamma): involved in, IDA PMID:15620648; IDA PMID:18287044; TAS PMID:18626576; IDA PMID:20434986; 2 more
- IRAK1 (interleukin 1 receptor associated kinase 1): involved in, IDA PMID:16831874; IMP (occurs in brain microvascular endothelial cell) PMID:25515214; NAS PMID:38605168
- IRAK2 (interleukin 1 receptor associated kinase 2): involved in, IDA PMID:17878161; NAS PMID:38605168; TAS PMID:9374458
- IRAK4 (interleukin 1 receptor associated kinase 4): involved in, NAS PMID:38605168
- MAP3K7 (mitogen-activated protein kinase kinase kinase 7): involved in, IDA PMID:10882101; IDA PMID:19675569; IDA PMID:22158122; IDA PMID:34871740; 2 more
- MIR146A (microRNA 146a): involved in, IMP (occurs in astrocyte) PMID:20937840
- MYD88: involved in, NAS PMID:38605168
- MYO18A (myosin XVIIIA): involved in, IDA PMID:9918798
- NFKB1 (nuclear factor kappa B subunit 1): involved in, IDA PMID:23811396; IDA PMID:34721373; IBA; IEA
- NFKB2 (nuclear factor kappa B subunit 2): involved in, IDA PMID:37816088; IBA
- NFKBIA (NFKB inhibitor alpha): involved in, IDA PMID:1493333; IDA PMID:25038658
- NLRC3 (NLR family CARD domain containing 3): involved in, IDA PMID:15705585
- NOD2 (nucleotide binding oligomerization domain containing 2): involved in, IDA PMID:11385577
- NPM1 (nucleophosmin 1): involved in, IMP PMID:15087454
- REL (REL proto-oncogene, NF-kB subunit): involved in, IBA
- RELA (RELA proto-oncogene, NF-kB subunit): involved in, IDA PMID:12048232; IDA PMID:1406630; IDA (occurs in corneal epithelial cell; happens during tumor necrosis factor-mediated signaling pathway) PMID:21343177; IGI with TMSB4X (occurs in corneal epithelial cell; happens during tumor necrosis factor-mediated signaling pathway) PMID:21343177; 6 more
- RELB (RELB proto-oncogene, NF-kB subunit): involved in, IBA
- RIPK1 (receptor interacting serine/threonine kinase 1): involved in, IMP (part of tumor necrosis factor-mediated signaling pathway) PMID:8612133
- RIPK2 (receptor interacting serine/threonine kinase 2): involved in, ISS; IEA
- TAB1 (TGF-beta activated kinase 1 (MAP3K7) binding protein 1): involved in, IDA PMID:22158122
- TAB2 (TGF-beta activated kinase 1 (MAP3K7) binding protein 2): involved in, IDA PMID:22158122
- TAB3 (TGF-beta activated kinase 1 (MAP3K7) binding protein 3): involved in, IDA PMID:22158122
- TBK1 (TANK binding kinase 1): involved in, TAS PMID:10581243; TAS PMID:21042276
- TLR7 (toll like receptor 7): involved in, IMP PMID:35477763; IBA
- TLR8 (toll like receptor 8): involved in, IBA
- TLR9 (toll like receptor 9): involved in, IBA; IEA
- TRADD (TNFRSF1A associated via death domain): involved in, IMP (part of cellular response to tumor necrosis factor) PMID:25732226
- TRAF6 (TNF receptor associated factor 6): involved in, IDA PMID:20038579; IMP (occurs in brain microvascular endothelial cell) PMID:25515214; IDA PMID:26839314; IDA PMID:39920527; 2 more
- TRIM8 (tripartite motif containing 8): involved in, IDA (part of protein K63-linked ubiquitination) PMID:27995356

Genes annotated directly: involved in, IEA (4):
ITGB2 KRAS TGFB1 TRAF2

Complexes and other annotated entities (4):
- IkappaB kinase complex: involved in, IDA PMID:20434986
- Myddosome core complex: involved in, NAS PMID:38605168
- TAK1-TAB complex, TAB2 variant: involved in, IDA PMID:22158122
- TAK1-TAB complex, TAB3 variant: involved in, IDA PMID:22158122

Further genes annotated to more specific terms (1):
- PRDX4 (peroxiredoxin 4)

GO term: canonical NF-kappaB signal transduction
An intracellular signaling cassette characterized by the I-kappaB-kinase (IKK)-dependent activation of NF-kappaB, also known as the canonical NF-kappaB signaling cascade. The cascade begins with activation of a trimeric IKK complex (consisting of catalytic kinase subunits IKKalpha and/or IKKbeta, and the regulatory scaffold protein NEMO) and ends with the regulation of transcription of target genes by NF-kappaB. In a resting state, NF-kappaB dimers are bound to I-kappaB proteins, sequestering NF-kappaB in the cytoplasm. Phosphorylation of I-kappaB targets I-kappaB for ubiquitination and proteasomal degradation, thus releasing the NF-kappaB dimers, which can translocate to the nucleus to bind DNA and regulate transcription. The canonical NF-kappaB pathway is mainly stimulated by proinflammatory cytokines such as IL-1beta, tumor necrosis factor (TNF)-alpha, antigen ligands, and toll-like receptors (TLRs).
Identifier: GO:0007249
Synonyms: canonical NF-kappaB signaling cascade; I-kappaB kinase/NF-kappaB cascade; I-kappaB kinase/NF-kappaB signal transduction; I-kappaB kinase/NF-kappaB signaling
Parent terms: is a intracellular signaling cassette
Child terms with annotated genes: I-kappaB phosphorylation (2)
